Disease: Progesterone Resistance
Species: Homo sapiens
Database: Rat Genome Database disease ontology annotations
Identifier: DOID:9006882
Synonyms: Pseudocorpus Luteum Insufficiency
Parent terms: is a uterine disease
Evidence codes: EXP inferred from experiment; IAGP association of genotype and phenotype

Genes annotated directly (1):
- PGR (progesterone receptor): EXP from CTD; IAGP from OMIM
